Organism: Homo sapiens
Source: miEAA, GO Annotations indirect mature

microRNAs (76):
hsa-miR-145-5p hsa-miR-3662 hsa-miR-4668-5p hsa-miR-320c hsa-miR-124-5p hsa-miR-409-3p hsa-miR-4706 hsa-miR-509-3-5p hsa-miR-33a-3p hsa-miR-744-5p hsa-miR-7-1-3p hsa-miR-365b-3p hsa-miR-2116-5p hsa-miR-320b hsa-miR-6079 hsa-miR-770-5p hsa-miR-6809-5p hsa-miR-1180-5p hsa-miR-5195-3p hsa-miR-365a-3p hsa-miR-34a-5p hsa-miR-1253 hsa-miR-548at-5p hsa-miR-4749-5p hsa-miR-3529-5p
hsa-miR-320d hsa-miR-320a-3p hsa-miR-6804-3p hsa-miR-379-5p hsa-miR-4684-3p hsa-miR-4712-5p hsa-miR-4428 hsa-miR-147b-3p hsa-miR-335-5p hsa-let-7a-5p hsa-miR-495-3p hsa-miR-455-3p hsa-miR-4418 hsa-miR-222-3p hsa-let-7e-5p hsa-miR-5090 hsa-miR-4451 hsa-miR-548av-3p hsa-miR-17-3p hsa-miR-4750-3p hsa-miR-4756-3p hsa-miR-671-5p hsa-miR-200c-3p hsa-miR-577 hsa-miR-4650-3p
hsa-miR-1184 hsa-miR-205-5p hsa-miR-1233-5p hsa-miR-6778-5p hsa-miR-676-5p hsa-miR-203a-3p hsa-miR-509-5p hsa-miR-7-2-3p hsa-miR-194-3p hsa-miR-193a-5p hsa-miR-6775-5p hsa-miR-4255 hsa-miR-5007-5p hsa-miR-4429 hsa-miR-375-3p hsa-miR-1205 hsa-miR-5688 hsa-miR-509-3p hsa-miR-22-5p hsa-miR-4677-5p hsa-miR-3163 hsa-miR-3613-3p hsa-miR-6828-5p hsa-miR-3158-5p hsa-miR-7114-3p
hsa-miR-6499-3p

microRNA set: negative regulation of cardiac muscle cell proliferation (GO:0060044)
